# negative regulation of cardiac muscle cell differentiation (GO:2000726)

Organism: Homo sapiens
Source: miEAA, GO Annotations mature

microRNAs (3):
- hsa-miR-222-3p
- hsa-miR-200b-3p
- hsa-miR-590-5p
